Organism: Homo sapiens
Source: Harmonizome dataset Tabula Sapiens Gene-Cell Associations
Set type: cell type
Association: gene-cell type associations by differential expression of gene across cell types
Measurement: gene expression by RNA-seq

Genes (100):
ADCYAP1, FDX1, FTL, TRIM24, MLF1, ANXA4, ELP5, CHCHD10, PLCL1, LCN1, CTSD, LDHB, PRDX2, COX7B, ICAM1, FASTKD1, BEX4, TYROBP, TPSAB1, SNRPN, IL33R, LYZ, BSPRY, FCER1G, UQCR10,
HPGD, UQCRFS1, UGP2, GATA2, COX5A, ANXA1, RENBP, ALOX5AP, MRPL41, SLC18A2, SYTL3, SPAG7, PEBP1, LAMTOR5, FKBP3, COX6B1, ITGAM, TMEM14B, PDHX, FAM107B, NDUFA13, CD83, ASAH1, LGALS1, COX8A,
STMN1, MGST3, SLC25A3, VDAC1, TPST2, COX7C, CYCS, MRPS6, CCL4L2, NDUFS5, COX5B, NDUFC1, TMEM14C, HPGDS, P2RY14, TIMP1, UQCRQ, HSPA1A, AASDHPPT, FCGR2A, SLC25A5, NDUFA3, HSPE1, CHCHD3, CSF1,
UQCRC2, PRKAG2, SLC16A3, UQCRH, CTSG, PHYH, HOXB4, MYL6, SEC11C, S100A4, NDUFA1, YWHAE, NDUFA2, LAPTM4A, ILK, WAPL, WNK3, HEXB, DYNLT1, COX6A1, ERH, DYNLL1, COX6C, COX17, SEC61G

Gene set: Eye-mast cell
mast cell from eye associated with CL_0000097 (Tabula Sapiens)
